Organism: Homo sapiens
Source: Orphanet rare diseases and associated genes

Associated genes (5):
- ITGB4 (integrin subunit beta 4): disease-causing germline mutation(s), PMID:31184804
- BMS1 (BMS1 ribosome biogenesis factor): disease-causing germline mutation(s), PMID:23785305
- DLL4 (delta like canonical Notch ligand 4): disease-causing germline mutation(s) (loss of function), PMID:26299364
- PLEC (plectin): disease-causing germline mutation(s), PMID:31184804
- UBA2 (ubiquitin like modifier activating enzyme 2): disease-causing germline mutation(s), PMID:32758660

Disease: Aplasia cutis congenita
A rare skin disorder characterized by localized absence of skin that is usually located on the scalp but can occur anywhere on the body including the face, trunk and extremities. Aplasia cutis congenita (ACC) may occasionally be associated with other anomalies.
Identifier: ORPHA:1114
Parent terms: is a Cranial malformation; is a Genetic mixed dermis disorder; is a Genetic cranial malformation; is a Mixed dermis disorder
